resistance to chemicals: decreased (methyl methanesulfonate | sirolimus)
Saccharomyces cerevisiae S288C, Saccharomyces Genome Database phenotype annotations

Parent terms: is a resistance to chemicals: decreased

Genes whose perturbation gives this phenotype (1):
- TOR1 (phosphatidylinositol kinase-related protein kinase TOR1): null, classical genetics, sirolimus is rapamycin PMID:17698581
